Organism: Mus musculus (genes given as human orthologs)
Source: Harmonizome dataset MPO Gene-Phenotype Associations
Set type: phenotype
Association: gene-phenotype associations from phenotyping studies of knockout mice
Measurement: association by various assays depending on phenotype

Genes (8):
AGTPBP1 AKT3 CD81 DUSP3 KCNA1 MAPT SMARCAL1 TMEM67

Set: enlarged hippocampus
Increase in size of the hippocampus. (Human Phenotype Ontology, HP_0100961)
Link: http://www.informatics.jax.org/searches/Phat.cgi?id=MP:0008282
